Gene list: TG(24:0/20:3(5Z,8Z,11Z)/20:1(11Z))
Species: Homo sapiens
Database: Harmonizome dataset HMDB Metabolites of Enzymes
Link: http://www.hmdb.ca/metabolites/HMDB47298
Set type: metabolite
Association: protein-metabolite associations by manual literature curation
Measurement: association by literature curation

Genes (34):
LIPC, APOA5, APOE, CPT1A, MOGAT2, CPT2, LIPF, MOGAT1, CD36, LIPE, LIPA, APOA1, CEL, CPT1B, CES1, PNPLA3, SLC27A1, MGLL, MTTP, CETP, DGAT1, PNLIP, PNLIPRP2, PLB1, APOB,
APOC3, MOGAT3, LIPG, PNPLA4, P4HB, APOA4, DGAT2, PNLIPRP1, LPL
